ZNF611 (zinc finger protein 611)
Homo sapiens, ChEA3 tissue library, adipose

Content: genes co-expressed with the factor in samples of this tissue

Co-expressed genes (300):
ZC3H6, IGFL4, MCPH1, ZNF808, KCNV1, MAGI2, ZNF675, CTD-2554C21.2, BX004987.1, GPATCH2L, SBF2, INO80D, ZNF765, ZNF141, DYNAP, ZNF264, HSD17B2, BMS1P1, RP11-646I6.3, BAZ2B, DIP2C-AS1, PFN1P2, CROCCP3, NOTCH2NLA, ZNF701,
WHAMMP3, ZNF280D, CAPS2, DLEU1, PUS7L, DDHD1, LRRC37B, ZNF529, ZNF19, LRIG2, SMG1, B4GALNT2, RP11-551L14.4, TAF1, ZNF429, ZNF814, DNM1P51, ERVW-1, MPV17L, ADAM32, RP11-1023L17.1, GALR1, BEAN1, TPH2, SLC22A25,
RP11-124L9.2, SNX18P3, HLA-DPB2, HMBOX1, ZNF417, EPC1, EFHC1, ZNF549, SMIM8, THSD7A, CCSER1, MDM4, TULP4, ZNF708, SCG3, MCM9, RP5-1063M23.3, HERC1, POLR1HASP, CCDC148, ZNF773, CYP46A1, NFAT5, CEP152, ZNF552,
ADAM20, SMAD2, ZNF292, FMO5, NRDE2, UHRF2P1, SPDYE5, PLEKHM3, ZNF471, ANKRD20A19P, KIAA2012, EDRF1, ZNF442, POTEC, SHPRH, RP11-9J18.1, TIGD1, LRRC37A4P, FBXO15, DIAPH2, ZNF493, CCDC30, C12orf60, RAD9B, FOXN3,
RP11-308D16.2, TAOK1, CHMP1B2P, ZNF525, INSL6, ZNF347, TIMM23B, NBPF1, ZNF780A, ACSM2A, DPY19L2P2, SERPINA10, SPATA6L, ZNF782, ZNF208, CARINH, LRRC37A3, KMT2A, CATSPERB, BP-2189O9.2, CHD9, RGSL1, LPP, RP11-453N18.1, AGO3,
KMT2C, AC156455.2, PRICKLE2, ZNF780B, ANKRD20A3P, ATF7IP, SPDYE1, CFAP69, RP3-449O17.1, KIF27, PRDM5, AKR1B15, GADL1, TPTE2P2, GLB1L3, CECR7, BDP1, BLTP1, USP31, SCAND2P, MED13L, USF3, CSMD3, CLASP2, SMG1P1,
FCRL5, CFL1P1, SLC13A4, ZNF621, WDFY3, FGF13, CHP2, TTC21B, GOLGA2P11, GIGYF2, NBPF9, ALMS1, TTC34, ERVFRD-1, XRCC2, ANKRD26, AGO2, CYP4A11, RRN3P3, MYCBP2, KANSL1L, ASB4, CCDC171, RP11-536C10.3, ZNF101P2,
GCC2, CC2D2B, SLFN12L, CCDC169, MTRFR, ZNF785, ASH1L, ZNF587, HLA-L, ZNF587B, NSD3, TEX9, LINC00680, PLEKHA5, SUGT1, ZNF555, RP5-1021I20.4, ANKRD36B, OPRM1, RBM12B, NBPF14, EPPIN, DET1, ZNF470, ZNF670-ZNF695,
CTD-2311M21.2, KAT6B, ANKRD20A5P, POTEI, ZNF626, TCAF2, BIRC6, ATAD2B, HELZ, UTRN, VPS13C, MUC20, ZBTB37, BRD10, RP11-386I23.1, PRELID2, SCART1, GANC, RPL23AP32, CSPG4P12, MAPKAPK5, AKAP9, CPLANE1, AGAP1, GTF2IP12,
ALPK1, CH17-472G23.4, TMEM161B, FAM135B, CDC42BPA, RP11-504P24.3, RDH16, SZT2, RP11-484L7.2, NPIPB4, TTN, HECTD4, DIS3L2, RP11-849H4.2, NF1, L3MBTL1, HNRNPU, SRGAP3, LHFPL5, MYLK3, ERCC6L2, ZSCAN30, PGBD2, FER1L5, PHC3,
DNAL1, AC008072.1, RP11-454F8.2, CFLAR, LRRC37BP1, ZNF431, MAK, DMD, RP11-33B1.1, RP11-15J10.8, RP11-381O7.3, TRAPPC3L, TUT4, CTD-2206N4.4, EFCAB6, TAB3, BRWD1, SOX5, AKAP13, XRN1, ZNF891, ZNF154, CPN2, VPS13D, ZNF667,
OPRD1, AK9, METTL21EP, ALG11, KMT2E, ELK4, EFCAB13, FBXL2, KDM5A, FRRS1L, CYB5R4, CDK12, ZNF385C, ROCK1, ITPRIPL2, LYST, AP000769.1, ZNF564, NUDT3, USP3, VPS13B, ANKRD36, INO80C, SMG1P5, CFAP251
